Compound: PD181636
Species: Homo sapiens
Database: Probes & Drugs

Targets (4):
- HTR1A (5-hydroxytryptamine receptor 1A): cellular pActivity 6.89
- SLC6A2 (solute carrier family 6 member 2): cellular pActivity 6.77
- SLC6A3 (solute carrier family 6 member 3): cellular pActivity 7.35
- SLC6A4 (solute carrier family 6 member 4): cellular pActivity 6.15
